RP11-138I1.4
Homo sapiens, miEAA, NPInter mature

microRNAs (14):
hsa-miR-125b-5p hsa-miR-142-3p hsa-miR-199a-5p hsa-miR-5590-3p hsa-miR-10a-3p hsa-miR-506-3p hsa-miR-186-3p hsa-miR-199b-5p hsa-miR-4319 hsa-miR-324-3p hsa-miR-31-5p hsa-miR-125a-3p hsa-miR-542-3p hsa-miR-10b-3p
